Robinow syndrome
Homo sapiens, Rat Genome Database disease ontology annotations

A syndrome characterized by mild to moderate short stature due to growth delays after birth, distinctive craniofacial abnormalities, skeletal malformations and genital abnormalities.

Identifier: DOID:0060254
Synonyms: acral dysostosis with facial and genital abnormalities; autosomal dominant Robinow syndrome; fetal face syndrome; mesomelic dwarfism-small genitalia syndrome; Robinow dwarfism; Robinow-Silverman-Smith syndrome
Parent terms: is a autosomal genetic disease; is a syndrome; is a Urogenital Abnormalities; is a Congenital Limb Deformities; is a Dwarfism; is a Craniofacial Abnormalities
Child terms with annotated genes: autosomal recessive Robinow syndrome (2); autosomal dominant Robinow syndrome 2 (4); autosomal dominant Robinow syndrome 1 (4); autosomal dominant Robinow syndrome 3 (2); autosomal recessive Robinow syndrome 2 (1)
Evidence codes: EXP inferred from experiment; IAGP association of genotype and phenotype; ISS sequence or structural similarity

Genes annotated directly (6):
- DNAAF4 (dynein axonemal assembly factor 4): ISS from MouseDO
- DVL1 (dishevelled segment polarity protein 1): EXP from CTD; IAGP from ClinVar; IAGP from ClinVar PMID:25741868; 1 more
- DVL3 (dishevelled segment polarity protein 3): EXP from CTD; IAGP from ClinVar
- FGD1 (FYVE, RhoGEF and PH domain containing 1): IAGP from ClinVar
- FZD2 (frizzled class receptor 2): IAGP from ClinVar; IAGP from ClinVar PMID:29276006
- WNT5A (Wnt family member 5A): EXP from CTD; IAGP from ClinVar; IAGP from ClinVar PMID:18414213; 2 more

Further genes annotated to more specific terms (4):
NXN, ROR2, CHN1, PRICKLE1
